Set: IL1R -> STAT3 Signaling
Species: Homo sapiens
Database: Enrichr library Elsevier Pathway Collection
Set type: genes taking part in a curated pathway
Resource: http://www.transgene.ru/disease-pathways/

Genes (13):
IL1A, IL1B, IL1R1, IL1RAP, IRAK1, IRAK4, MAP2K4, MAP3K1, MYD88, PRKCD, RAC1, STAT3, TRAF6
